# actin cytoskeleton organization

Organism: Arabidopsis thaliana
Source: Gene Ontology annotations
Aspect: biological process
Evidence codes: IBA biological aspect of ancestor; IDA direct assay; IEA electronic annotation; IMP mutant phenotype; TAS traceable author statement

A process that is carried out at the cellular level which results in the assembly, arrangement of constituent parts, or disassembly of cytoskeletal structures comprising actin filaments and their associated proteins.

Genes annotated directly (14):
- AFH1 (formin homology 1): acts upstream of or within, TAS PMID:10929945; IDA PMID:17027489; IDA PMID:21241388 | involved in, IEA; IBA
- ARO1 (armadillo repeat only 1): acts upstream of or within, IMP PMID:18931021
- ARP2 (actin related protein 2): acts upstream of or within, TAS PMID:12837952
- AT3G25493 (formin-like protein): involved in, IEA
- CAP1 (cyclase associated protein 1): acts upstream of or within, TAS PMID:11826305
- CPA (Subunits of heterodimeric actin filament capping protein Capz superfamily): acts upstream of or within, IMP PMID:22960908 | involved in, IBA
- CPB (Subunits of heterodimeric actin filament capping protein Capz superfamily): acts upstream of or within, IMP PMID:22960908 | involved in, IEA; IBA
- CRK: acts upstream of or within, IMP PMID:12783786
- FIM5 (fimbrin-like protein 2): acts upstream of or within, IMP PMID:21098731
- GEX2 (gamete expressed 2): involved in, IEA
- PIR121 (transcription activator): acts upstream of or within, IMP PMID:10572033
- PRF5 (profilin 5): acts upstream of or within, TAS PMID:11977080
- RHD3 (Root hair defective 3 GTP-binding protein (RHD3)): acts upstream of or within, IMP PMID:12844267
- SCAR2 (SCAR homolog 2): acts upstream of or within, IMP PMID:16006582 | involved in, IEA; IBA

Genes annotated directly: involved in, IBA (4):
- AGD4 (ARF-GAP domain 4)
- AGD2
- SFC (ARF GTPase-activating protein)
- AGD1 (ARF-GAP domain 1)

Genes annotated directly: involved in, IEA; IBA (14):
AT1G59910 AT2G34150 AT2G43800 AT3G05470 AT3G07540 AT5G48360 FH3 FH4 Fh5 FH6 FH8 SCAR4 WAVE2 WAVE5

Shown not to apply (1):
- PMI1 (plastid movement impaired1): involved in, IMP PMID:16113226

Further genes annotated to more specific terms (91):
VAB1, AT5G07740, AT5G07760, BRK1, ADF3, DIS2, ATM2, AT5G58160, ROP1, ARPC4, ADF7, AFH14, ADF6, PLIM2a, ARAC1, ADF5, VLN4, VIIIA, arpc2b, AT3G56480, AT2G40820, ATM1, PLIM2b, MYA2, PFN2,
MYA1, ADF9, AT5G55400, WLIM1, FIM1, XIF, ADF11, DIS1, FH21B, VAB3, FH19, PRF3, XID, ROP2, AT2G01330, ADF10, XI-I, XIB, XIG, ROP10, ARPC3, ARPC1B, ABIL1, XIC, ARAC9,
AT5G65274, AT3G45990, XIH, ADF8, AT5G07650, AT5G48460, AT3G18060, XIE, AT2G04750, VLN2, WLIM2b, ADF2, RAC2, PRF1, AT1G64500, JAC1, XIA, ARPC1A, SCAB1, VLN3, ROP9, VAB2, FH15B, PLIM2c, ADF1,
CHUP1, VLN1, XIK, AT3G32400, VIIIB, VLN5, AT5G07770, ARAC5, AT2G25050, GRL, WLIM2a, RAC10, RAC3, RAC6, ADF4, XIJ

Identifier: GO:0030036
Synonyms: actin cytoskeleton organisation
Parent terms: is a cytoskeleton organization; is a actin filament-based process
Child terms with annotated genes: actin filament organization (111); cortical actin cytoskeleton organization (6)
